Organism: Mus musculus
Source: MSigDB 2026.2.Mm, Mammalian Phenotype Ontology

Members (1492):
Fkrp, Cdx2, Spp1, Hmgxb3, Cpt2, Large1, Idua, Rc3h1, Clp1, Sulf2, Pygo2, Ccdc154, Prkg2, Pcsk6, Kmt2d, Nedd4, Pou3f3, Sirt7, Tbx15, Fat4, Slc24a4, Bptf, Asphd1, Pigv, Dvl2,
Asxl1, Orai1, Gpc6, Btbd3, Rnase6, Scmh1, Fign, Slc5a10, Tent5a, Prkn, Glce, Sf3b1, Ism1, Eng, Cabp5, Slc20a2, Kcnj2, Sytl1, Hoxc9, Cyp51, Fgf9, Tmem53, Hoxa10, Phf20, Ctnnb1,
Tulp4, Syne1, Erf, Prkd3, Esr1, Med13l, Ccdc90b, Aff4, Prss54, Stk36, Bmpr2, Slc29a3, Hand2, Bnip2, Trabd2b, Prdm16, Fstl1, Rbm22, Six3, Fam227b, Osbpl8, Dnai3, Spopl, Csgalnact1, Acta1,
Lbx1, Phip, Ccn3, Dlx6, Meis3, Ppt1, Dnm3os, Ssu2, Cyp26b1, Wnt9a, Tcf15, Zmpste24, Rspo2, Cfap206, Uros, Cul9, Grhl3, Fanci, Top2b, Spns2, Ankrd48, Tnn, Fbxo25, Dip2a, Poc1a,
Hes7, Ltbp1, Ccl2, Fuz, Ccp110, Foxa2, Sod1, Hydin, Adcy9, Cbx5, Exoc3l2, Ehmt1, Lrp4, Sox11, Setd5, Cyp2e1, Pnpla7, Abca4, Vrtn, Krtap8-1, Asap1, Coro1c, Morc2a, Mtmr9, Cdc73,
Wdr35, Rpl24, Sirt6, Aldh1a2, Kat2a, Gad1, Col10a1, Rnf135, Ropn1l, Nubp2, Glg1, Csmd1, Gata3, Hhat, Hat1, Htt, Hoxb13, Inha, Jade2, Abhd5, Pdpk1, Etnppl, Ptpn9, Rsph9, Lmnb1,
Pcsk5, Zdhhc13, Trpm6, Actn4, Pbxip1, Mthfr, Gmpr, Tppp3, Hoxb4, Kat14, Cyp27b1, Ptp4a1, Galc, Hoxb7, Cdkn1b, Suco, Acan, Napa, Kl, Zzef1, Clec3b, Mllt3, Kif7, Nme5, Pnpt1,
Foxc2, Sgo1, Fgfr2, Dnase1l2, Rab33b, Nfic, Rgn, Cnot3, Fgf20, Ccdc14, Pcgf2, Rgs9, Ring1, Uchl1, Lef1, Fut8, Prkar1a, Map2k1, Trp53, Mex3b, Pex11b, Trp53bp2, Sspo, Adamts2, Kdm7a,
Tyk2, Hdac2, Fgfr1, Pitpna, Mettl5, Camk4, Peds1, Miga2, Adam23, Arhgap29, Trim61, Brd7, Gatm, Gsk3a, Mecp2, Hagh, Dis3l2, Vax1, Tfap2a, Foxf2, Wnt10a, Ids, Dcaf5, Fgf13, Pds5a,
Bmp2, Ankrd11, Otx2, Daam2, Eya4, Cfap45, Sp7, Rasl11b, Ifitm5, Grm1, Pax6, Hoxa11, Musk, Csf1r, Il12a, Gldc, Fer, Hoxa4, Atxn1, Smad2, Gusb, Trim37, Ndrg2, Rps7, Dpp9,
Hoxd10, Dnaaf4, Nr6a1, Mnt, Trp63, Ociad1, Ddr1, Mosmo, Dph1, Hmgb1, Lama2, Ccdc39, Myh1, Sgsh, Uchl4, Esrp1, Tgds, Tyrp1, Ltbp4, Dlx1as, Map3k4, Dnaaf11, T, Pak1ip1, Dcbld2,
Eml1, Inhba, Mboat7, Tbx22, Emsy, Apc, Zfand5, Igf1r, Rnf14, Baz1b, Mink1, Cplane1, Mbnl2, Fst, Hs2st1, Mycn, Cebpb, Hdac8, Ddi2, Klk4, Slc38a10, Dusp6, Intu, Sostdc1, Cdh3,
Atmin, Phex, Pcm1, Tgfbr3, Pth1r, Sfrp2, Frem1, Raf1, Tmem8b, Tmem94, Stx8, Npr2, Klhl1, Ror2, Pitx1, Atxn7, Pcdhb13, Prmt7, Braf, Ift57, Efemp1, Chat, Agl, Sirt1, Cplane2,
4933434E20Rik, Klhl5, Myh8, Snx10, Vwde, Gnl1, Dennd5b, Dock1, Csf1, Ift56, Fgf2, Hoxb3, Ncoa3, Cxxc5, Dym, Timm23, Prss21, Etl4, Myo6, Nkx2-3, Crkl, Kynu, Plp1, Plxnd1, Camsap3,
Fzd9, Pabpc4, Os9, Dscc1, Ccn2, Fgf10, Apoe, Hoxd4, Trip11, Tpp1, Cpne7, Igf2, Lamc2, Ryk, Ireb2, Casp3, Ddx10, Eda, Abi3bp, Dnah11, Cdon, Zscan2, Phc2, Creb3l2, Usp42,
Nabp2, Casr, Deaf1, Nek1, Gyg1, Cask, Bmper, Gna11, Sost, Rbbp7, Nfam1, Tcf7l2, Wdtc1, Xpnpep1, Ppp5c, Ascl5, Gcn1, Kcnn4, Gsdmc, Lpar4, Tbx18, Fig4, Schip1, Smurf2, Lrrk1,
Map3k11, Itga7, Cst6, Otulin, Xbp1, Hcfc2, Sp8, Chaserr, Foxi1, Msx1, Dnmt3a, Pyy, Bbs12, Mllt10, Fam53a, Mta1, Hbs1l, Stk10, Lncpint, Sox2, Lmx1b, Ak7, Slc26a2, Ptk7, Calb1,
Dscam, Msgn1, Bpnt2, Usp14, Ralb, Tnf, Naglu, Jag2, Nog, Itch, Thpo, Phka1, Tmem273, Wnt7a, Fgf18, Smpd3, Hsd17b4, Cbs, Runx2, Cited2, Arsb, Mapk6, Pibf1, Klk15, Lrig3,
Errfi1, Slc13a4, Vcp, Kat6b, Adgrf2, Col2a1, Brinp3, Lasp1, Gas1, Chst11, Lhx5, Aldh1a3, Spg7, Flnb, Sparc, Dhrs3, Rps9, Hgs, Pdcd6ip, Slc6a3, Brat1, Hotair, Ins2, Recql4, Mpzl3,
Col11a2, Hoxc4, Prmt2, Zc3h8, Chd1, Socs7, Ky, Fuom, Scn8a, Cep290, Snd1, Marcks, Dusp4, Spred1, Tcof1, Myh10, Rfng, Mmp2, Dmp1, Gas2l2, Gjb2, Samm50, Fgf14, Myzap, Nfe2l2,
Mbtd1, Ercc2, Pou1f1, Akr1a1, Ift80, Cdc14b, Sulf1, Gdf11, Zfp950, Bbs5, Tnfrsf11a, Bicd2, Tagln2, Ypel2, Tent4a, Tgfbr1, Mtmr11, Rxra, Ppp2r1b, Cnnm4, Scn3b, Sprtn, Auh, Dmrt2, Sik3,
Ttc5, Fam20c, Clnk, Dnai1, Nectin1, Lmx1a, Bnc2, Nell1, Cnp, Itpk1, Mfsd1, Ap1b1, Mgat2, E2f5, Slc6a8, Cyb561, D930028M14Rik, Hoxb6, Egr2, Hcfc1, Ide, Gfpt2, Pole4, Trim71, Pole3,
Xaf1, Arl6ip5, Gpc3, Mdga2, Sp6, Smarcal1, Disp1, Tgfbr2, Prss35, Abcg5, Prss48, Safb, Stim1, Pmm2, Ano5, Mafb, Rnf113a1, Gramd2a, Nos2, Klhl12, Fkbp8, Glrb, Bmp7, Slc26a4, Acvr2b,
Supt5, Tub, Clock, Sufu, Mymx, Bmpr1b, Nexmif, Chtop, Sox9, Pdgfc, Fgf3, Smarcad1, Bbip1, Egfr, Tgfa, Gars1, Dchs1, Smn1, Eif4h, Bmp5, Rnf2, Slc25a21, Arl6, Cacna1c, Nisch,
Fanca, Slc6a5, Jhy, Cep55, En1, Slc17a6, Atpaf2, Brdt, Sms, Bex3, Diaph1, Tshr, Fosl2, Hip1, Notch2, Col27a1, Nectin3, Fbxo45, Tmem161b, Cnpy2, Memo1, Irak3, Ngfr, Tulp3, Arid5b,
Relt, Agpat2, Atp7a, Psip1, Wnt5a, Mir196a-1, Pias1, Tusc2, Kptn, Mybpc1, Itgb1, Pstpip1, Hoxa1, Ccnd1, Ewsr1, Ctsk, Foxi3, Traf6, Fam219a, Evc, E2f6, Ift27, Pcdha9, Ehbp1l1, Rpl38,
Fos, Pign, Pgap4, Prdm14, Plcb1, Ezh2, Tmc6, Dync2h1, Sfn, Eif3k, Jam3, Anxa1, Zmynd11, Zc3hc1, Crim1, Barx1, Adamts6, Runx3, Ybx1, Tfpi, Scube1, Hsp90aa1, Prss47, Acvr2a, Myf5,
Pals2, Fmc1, Prickle1, Crebbp, Trex1, Foxg1, Zmynd8, Sh3pxd2b, Gli2, Spef2, Pfas, Chd2, Dlg1, Hras, Adnp2, Lfng, Pla2g6, Mdfi, Mta2, Bbx, Col11a1, Hic1, Lama3, Trmt10a, Rundc1,
Dmd, Vstm2a, Arl4d, Irf6, Pip4k2b, Ostm1, Il2ra, Mysm1, Pkdcc, Tsc1, Zdhhc20, Ctnnbip1, Papss2, Hira, Slc39a14, Acp2, Gsc, Coa6, Kmt2a, Col12a1, Antxr1, Scaf11, Tcirg1, Myog, Colec10,
Cdk10, Dlx2, Fnip1, Loxl3, Ankfy1, Bmi1, Kat6a, Kdm6b, Klk11, Dlx5, Evc2, Twist1, Ccr10, Wiz, Slc39a13, Cisd2, Grem2, Slc27a4, Hoxb2, Spry2, Mmp21, Cyb5d1, B3glct, Mir196b, Ihh,
Pdgfra, Pik3cb, Cdx4, Elp1, Zc2hc1b, Llgl1, Amn, Hoxa9, Tbx6, Ambra1, Tiparp, Otud7a, Zfyve26, Adamtsl3, Bub1b, Dvl3, Fgfr3, Tardbp, Phf20l1, Gjb6, Mfsd12, Lox, Naa10, Noto, P3h1,
Jmjd4, Selenon, Col4a2, Tet1, Nf2, Tfap4, E330023G01Rik, Enam, Thra, Acvr1, Tnfrsf11b, Thbs2, Npat, Nrarp, Otx1, Pgap1, Smg1, Cx3cr1, Ntmt1, Chrd, Hmx1, Itgb6, Lpar1, Pex3, Trim9,
Brca2, Tbx1, Tmem67, Gal3st1, Dync2i1, Nfix, Rpl10a, Mettl23, Ednrb, Gpr87, Dcdc2c, Satb2, Btg2, Rbm38, Cdk4, Sp3, Smoc2, Lmna, Lrig1, Col5a2, Samd1, Smad3, Il1r1, Rhobtb3, Pgbd5,
Bmp1, Epg5, Sirt3, Hprt1, Ccdc57, Vangl2, Pcmt1, Dnmt3b, Impa1, Myo10, Ehd1, Odaph, Jarid2, Cdk5rap2, Mast4, Otub1, Lage3, Xylt1, Cant1, Fhip1b, Dll1, Rnf168, Grb2, Mn1, Ndst1,
Hoxc8, Nme3, Irx1, Slc30a2, Slc29a1, Rb1, Hoxc6, Gnai3, H2-Eb1, Gba1, Dcaf15, Gm13547, Lgals3, Gaa, Axin1, Tgfb2, Lrp6, Dlk1, Atp11a, Bcorl1, Wnt1, Upf3b, Fbln1, Fbxo11, Slc10a7,
Golph3, Myf6, Mybphl, Csrnp1, Cachd1, Tent5c, Edaradd, Gnptab, Hoxd8, Ppp1r42, Anp32b, Fam83h, Atp2c2, Nt5c3, Derl2, Nfe2, Stra6, Ttc21b, Baiap2, Crtap, Fam221a, Npr3, Tchp, Slc18a3, Rgma,
Krt72, Six2, Isx, Cacnb1, Itga11, Sel1l, Atxn3, Chd7, Gmds, Alad, Klf2, Prmt3, Acbd5, Tom1l2, Zbtb40, L3mbtl2, Plod2, Reep1, Scyl1, Notch3, Alx4, Pthlh, Atr, Xrcc5, Dsg3,
Mmp14, Ibsp, Sra1, Sim2, Slc35d1, Mmp16, Skida1, Slc4a2, Gt(ROSA)26Sor, Sacs, Sox6, Arg2, Acp5, Msi1, Thrb, Zeb1, Vps25, Tasp1, Hcar1, Flna, Atxn1l, Aff3, Dpcd, Trip6, Fggy,
Pds5b, Insig1, Lama5, Tyro3, Mks1, Ercc1, Pax1, Brd2, Sox3, Celsr1, Il12b, Atf4, Psen1, Hdac4, Ube2g1, Bmal1, Wls, Ttc28, Pnn, Sall4, Arih1, Cdc42, Gdf6, Atg4b, Smarca4,
Ntrk2, Kera, Ddc, Smchd1, Barx2, Lyplal1, Dbn1, 1700093K21Rik, Nkd1, Csnk1g3, Dspp, Kif1b, Prrx1, Kcnj13, Il10, Suz12, Traf4, Zic2, Cgrrf1, Wsb2, Efna1, Fancc, Cntnap1, Tbx10, Prrc2b,
Hoxd13, Pdss2, Ap2b1, Plagl1, Lbr, Scube3, Wbp11, Hmga2, Ptpn11, Xndc1, Tpte, Smoc1, Isl1, Mir92-1, Jkamp, Igf2r, Egr3, Wdr19, Rad54l2, Ptbp2, Naa25, Chchd10, Kif6, Tmco1, Lig4,
Notum, 1700067K01Rik, Adamtsl2, Pax8, Trim16, Idh2, Sc5d, Agap1, Gkn1, Nxn, Ap4e1, Mtm1, Terc, Mir196a-2, Mfng, Rnf148, Tert, Dkk1, Aktip, Bmp6, Gpatch8, Khdrbs1, Src, Gja1, Vps53,
Dlx1, Amelx, Abl1, Krt27, Kdm6a, Ripply2, Gls2, Tmem216, Pkhd1, Stk26, Tacc3, Cysltr2, Sh3pxd2a, Phospho1, Fbn2, Myoz1, Adk, Ptch1, Vps33a, Nosip, Piga, Sypl1, Mtch2, Fshr, Rab23,
Tm4sf19, Cfap54, Setd1a, Strada, Gpcpd1, Pdgfrb, Rgs2, Dph6, Foxh1, Mbd5, S1pr2, Wnt3a, Epha2, Zfhx4, Pgbd1, Slx4, Klf7, Pla2g2f, Tgfb1, Gtf2ird1, Grhl2, Vegfa, Zfat, Med31, Dact1,
Chrna2, Cnbp, H13, Cbx1, Zic1, Marveld3, Pax7, Fbxl4, Ift140, Tenm4, Alx1, Wdr11, Neb, Pappa2, Mbd1, Ubl7, Ednra, Adamts3, Hoxb8, Dgke, Aspa, Efnb1, Postn, Hoxb1, Slc30a5,
Rarb, Ppat, Pvr, Plek2, Mgrn1, Haao, Hoxc13, Cilk1, Hapln1, Col18a1, Pex2, Stac3, Uncx, Amer1, Tyrobp, Limk2, Hoxd9, Ctsl, Odad3, Trp73, Prkra, Parl, B9d2, Trps1, Pou3f4,
Tmem248, Lrp5, Fam20a, Frem2, Wwp2, Zic3, Mitf, Asb5, Chsy1, Wwtr1, Nme7, Phc1, Chuk, Rpgrip1l, Btbd7, Fbxw16, Asxl2, Ssbp3, Tead1, Cacna1s, Mthfd2, Slco4c1, Clcn7, C9orf72, Esyt1,
Cer1, Pstpip2, Chst14, Thbs1, Tnfsf14, Dnaaf3, Slc4a4, Parp4, Qrfpr, Slc36a1, Prtg, L1cam, Dctn5, Fbxw20, Cpap, Pcdha2, Fgf23, Zc2hc1c, Ano6, Dmrt3, Norad, Enpp1, Ski, Fbxw15, Jmjd1c,
Cdx1, Epc2, Osr2, Nphp3, R3hdm1, Amtn, Thap11, Rara, Gadl1, Kmt5b, Ftl1, Apaf1, E2f4, Cluh, Twsg1, Cbfb, Rala, Spi1, Phf19, Foxn4, Cycs, Fbn1, Nsun2, Lyn, Ripply1,
Sf3b4, Magel2, Hoxa3, Ushbp1, Psap, Dcn, 4930453N24Rik, Parva, Alox5, Wdr37, Vps33b, Sos1, Drc1, Ncdn, Ccnd2, Cog6, Selenok, Polb, Arpc1b, Trpv4, Alkbh1, Dnah5, Sh2d5, Hps6, Krtap9-5,
Lamtor4, Serpine1, Cert1, Mesp2, Meox1, Rogdi, Ifng, Eya1, Arhgap1, Dnaaf5, Tgif1, Pan3, Samd4, Hoxd11, Pkd1, Dhx35, Mir129-2, Cav1, Pbx1, Rps6ka3, Rims4, Gabrg1, Cep57, Tshz1, Nsd2,
St18, Pax9, Zfp106, Qsox1, Tnni2, Bmp4, Aass, Polr1e, Mecom, Nacc1, Myo9a, Fbrsl1, Col1a1, Stag1, Psma5, Tnfsf11, Trim45, Shox2, Aasdh, Ska1, Kras, Lmo4, Psph, Inpp5e, Plekhm1,
Zfhx2, Gbx2, Osbp, Shh, Pcnt, Edn1, Bmp3, Il4, Porcn, Ambn, Six1, Pax3, Cdkn1c, Shroom3, Ppib, Eif2ak3, Chrna1, Cir1, Topors, Pbx3, Hoxa6, Hoxc10, Hoxb9, Tmem107, Cfd,
Tapt1, Hoxa2, Sumf1, Ryr1, Sh3bp2, Fbxw18, Dppa4, Ogt, Pnisr, Slc25a1, Sgpl1, Asah1, Clcn5, Ttn, Cfap70, Ssr2, Nkx3-2, Slc25a4, Rlbp1, Edar, Cobll1, Axin2, Pofut1, Tnks, Cetn2,
Rnd3, Hoxb5, Lamb3, Ift88, Tuba1a, Cdo1, Sla2, Capza2, Mtf2, Sox5, Pabir2, Dip2c, Ltbp3, Spns3, Hipk2, Flvcr1, Cbx2, Gzmb, Fyn, 1110059G10Rik, Opa1, Ggt1, Zfp521, Hmbox1, Setd3,
Ddr2, Slc25a30, Rarg, Lamp3, Nipbl, Zfp366, Itgb1bp1, Kdm3b, Fgfrl1, Lztr1, Trappc10, Clcn3, Tceanc2, Ulk4, Megf8, Emx2, Dyrk2, Ccl28, Rai1, Adamts17, Klhl25, Prnp, Gsk3b, Npepps, Tubgcp2,
Hspg2, Hells, Gulo, Vcpip1, Duoxa2, Wdr72, Son, Hectd1, Lztfl1, Dll3, Pycr2, Fras1, Krt90, Msx2, Helq, Bcl11b, Plaa, Stard5, Zbtb16, Mrap, Pth, Tram2, Nppc, Pcgf6, Ifit3,
Tm9sf4, Lgr6, Pitx2, Neu1, Vgll3, Arhgap10, Pde5a, Zic5, Mymk, Sall3, Ash1l, Hoxd3, Sema3a, Wac, Hyal2, Col1a2, Otud7b, Dele1, Oas1c, Rlim, A2ml1, Rpl5, Sqstm1, Tab1, Pah,
Smg9, Wfikkn1, Cyp26a1, Clcn1, Peak1, Cacna2d2, Robo1, Ndufs4, Spry4, Lrp2, Alpl, Hoxd1, Ece1, Ndc1, Kremen1, Polr1b, Ank, Nelfa, Tmem132a, Acp4, Mmp20, Eps8l3, Il11, Foxc1, Polg,
Nsdhl, 4933402N03Rik, Prdm8, Hoxa5, Gli3, Notch1, Mir140, Foxn3, Gm5544, Slc35a3, Epcip, Ift25, Brd4, Dync1li1, Pdzk1, Akap9, Hnrnph2

Set: MP_ABNORMAL_AXIAL_SKELETON_MORPHOLOGY
any structural anomaly of the articulated bones of the cranium and vertebral column
Exact source: MP:0002114
